# NPAS1 (neuronal PAS domain protein 1)

Organism: Homo sapiens
Source: ChEA3 tissue library, urinary
Content: genes co-expressed with the factor in samples of this tissue

Co-expressed genes (300):
NKX2-5 CDT1 EN2 CRYGD DEAF1 ZNF768 RAC3 NKX3-2 LBX1 CDC25A NEUROG2 POLD1 CDX2 GBX1 PITX3 CERS1 DNAAF3 ARHGDIG VAX2 DIRAS1 MCM2 DLX4 WNT10B GATA4 YDJC
TRAP1 PUSL1 RNF40 PRRT4 MRPL37 YARS1 RPS2 BRSK2 NAA10 FZD9 ZNF689 CILP2 TCOF1 HOXD13 ISL2 HEY1 ENTR1 MAZ CDC45 RP11-251G23.2 POLA2 RFC2 RPA2 UBE2O SMOC1
DHX30 FARSA GEMIN4 SP9 SNCB PHGDH PDXP RACK1 RPRML NKRF POU4F1 HIRIP3 DPYSL5 HDHD5 MCM7 NT5C3B DLX2 GTPBP3 TMEM161A RPS4X RNASEH2A CIMAP1D UBE2S NOC4L KATNB1
SLAIN1 MLST8 PRMT5 GRK6 SNRPA NOC2L MRPS34 C19orf81 GINS2 MRPL12 PELP1 ADAM11 REEP2 CHAF1A EIF4EBP1 SSRP1 PARP1 ENTREP3 CKB NKX2-8 LAGE3 FBL SENP3 JPH3 SPINK2
EXO1 RCC1 LHX8 RPL36A TEDC2 PPP4C APRT PMPCA TEX36 EIF3I DLX1 ADISSP HAPLN2 PKMYT1 ATF4 XRCC3 ZMYND19 SYT3 RPL36 USP39 SNAP47 DHX37 TARS2 RIMS4 FEN1
FKBPL SETD1A WNT3A DCTPP1 SLC35F1 DPF1 EEF1G RBM10 PAGR1 WDR5 RPS3 DHFR RFC5 EEF2 ALKAL1 NHP2 PPP5C PSMG3 GTF3C5 PPAN CFAP119 LHX2 C1QBP ART5 CALY
CBX2 TIMM44 RAD54L PAXX POLR3H CD2BP2 POLD2 EDC3 MTHFD1 MCM6 MYBL2 NME4 MKS1 C9orf40 MATK BIRC5 IMPDH2 DNAAF5 KATNA1 COPS3 POP7 THOP1 SESN2 MEN1 UBL7
ORC1 TIMM17B TAF5 JMJD4 KHSRP SNRPB BCOR GLO1 FOXG1 RPS17 MRM3 RADIL RPS2P55 KCNC1 GNAZ ELP5 PCGF6 HPRT1 TELO2 FRAT2 RRP7A EPHA8 LINC02693 PRPF19 PYCR1
CCDC140 E2F1 CSNK1E LSM4 SLC6A15 POLE3 CENPV PRR14 TMEM198 BYSL LAS1L SAAL1 MPP2 RUVBL2 ATAD3A ALX4 UBE2M REXO4 AHRR DDX49 CCT7 FBXL19 NME1 CDC7 PES1
RPL8 BARHL2 HROB IGF2BP1 CDCA5 MARS1 NPM3 NOP14 NABP2 MCM4 KLHDC3 DAXX DRG1 TAB1 MDC1 HMX1 TIPIN RDM1 SULT4A1 NPTX1 PDCD2 HES4 RPSA KRI1 PEF1
PFAS AURKB NPPC NLE1 BORA EMD PPA1 KRTAP19-1 DCLRE1B EIF3B MCM3 NUP205 HIC2 PCMT1 CTB-50L17.10 TRABD RNF187 HDDC3 DTL PRR22 KIF22 WRAP73 SARS1 CCT4 MYBBP1A
SCML2 C19orf73 TIMELESS KIF7 AARS2 MDH2 COQ8A MCM5 NALF2 NCAPD3 LRWD1 ESS2 RASGEF1C TMUB1 SPDYC CTPS1 ZNF282 ABT1 TTLL12 POLRMT TIGD3 RRM1 PPCDC DDX54 PLK1
